Organism: Homo sapiens
Source: Probes & Drugs

Targets (4):
- BRD4 (bromodomain containing 4): biochemical pActivity 4.07
- ALDH1A1 (aldehyde dehydrogenase 1 family member A1): biochemical pActivity 4.4
- KDM4E (lysine demethylase 4E): biochemical pActivity 4.6
- POLB (DNA polymerase beta): biochemical pActivity 4.5

Compound: PD242716
